ZNF652
Homo sapiens, miEAA, miRTarBase mature

microRNAs (143):
hsa-let-7a-3p hsa-let-7b-3p hsa-let-7b-5p hsa-let-7e-5p hsa-let-7f-1-3p hsa-miR-106a-5p hsa-miR-106b-5p hsa-miR-1228-5p hsa-miR-1238-5p hsa-miR-124-5p hsa-miR-125b-2-3p hsa-miR-128-3p hsa-miR-1304-3p hsa-miR-1307-3p hsa-miR-132-3p hsa-miR-138-1-3p hsa-miR-140-5p hsa-miR-155-5p hsa-miR-17-5p hsa-miR-181a-5p hsa-miR-186-5p hsa-miR-187-5p hsa-miR-192-5p hsa-miR-196a-3p hsa-miR-202-5p
hsa-miR-203a-3p hsa-miR-20a-5p hsa-miR-20b-5p hsa-miR-215-5p hsa-miR-218-5p hsa-miR-219a-1-3p hsa-miR-221-3p hsa-miR-222-3p hsa-miR-2276-3p hsa-miR-26a-1-3p hsa-miR-26a-2-3p hsa-miR-26b-5p hsa-miR-300 hsa-miR-302f hsa-miR-3065-5p hsa-miR-3190-5p hsa-miR-337-3p hsa-miR-3672 hsa-miR-3685 hsa-miR-379-3p hsa-miR-381-3p hsa-miR-382-5p hsa-miR-384 hsa-miR-3926 hsa-miR-3927-5p
hsa-miR-3974 hsa-miR-421 hsa-miR-4252 hsa-miR-4272 hsa-miR-4284 hsa-miR-431-5p hsa-miR-4421 hsa-miR-4433a-3p hsa-miR-4457 hsa-miR-4481 hsa-miR-4485-5p hsa-miR-4638-5p hsa-miR-4639-5p hsa-miR-4645-5p hsa-miR-4658 hsa-miR-4666a-3p hsa-miR-4673 hsa-miR-4690-3p hsa-miR-4691-5p hsa-miR-4695-3p hsa-miR-4742-5p hsa-miR-4745-5p hsa-miR-4758-5p hsa-miR-4768-3p hsa-miR-4786-5p
hsa-miR-4793-3p hsa-miR-4798-5p hsa-miR-505-3p hsa-miR-508-5p hsa-miR-513b-5p hsa-miR-519a-3p hsa-miR-519b-3p hsa-miR-519c-3p hsa-miR-519d-3p hsa-miR-526b-3p hsa-miR-539-5p hsa-miR-541-3p hsa-miR-548a-3p hsa-miR-548aa hsa-miR-548ac hsa-miR-548ae-3p hsa-miR-548ah-3p hsa-miR-548aj-3p hsa-miR-548am-3p hsa-miR-548ap-3p hsa-miR-548aq-3p hsa-miR-548ar-3p hsa-miR-548az-3p hsa-miR-548az-5p hsa-miR-548bb-3p
hsa-miR-548c-3p hsa-miR-548d-3p hsa-miR-548e-3p hsa-miR-548f-3p hsa-miR-548h-3p hsa-miR-548j-3p hsa-miR-548s hsa-miR-548t-3p hsa-miR-548t-5p hsa-miR-548v hsa-miR-548x-3p hsa-miR-548z hsa-miR-5580-3p hsa-miR-5583-3p hsa-miR-5685 hsa-miR-5692a hsa-miR-5692b hsa-miR-5692c hsa-miR-5699-3p hsa-miR-571 hsa-miR-580-3p hsa-miR-624-3p hsa-miR-6512-3p hsa-miR-654-3p hsa-miR-654-5p
hsa-miR-660-3p hsa-miR-6720-5p hsa-miR-6731-3p hsa-miR-6741-3p hsa-miR-6748-3p hsa-miR-6749-3p hsa-miR-6790-5p hsa-miR-6792-3p hsa-miR-6849-3p hsa-miR-6864-3p hsa-miR-6890-3p hsa-miR-7159-5p hsa-miR-766-3p hsa-miR-769-5p hsa-miR-7703 hsa-miR-889-3p hsa-miR-93-5p hsa-miR-98-3p
